phf20
Homo sapiens, Harmonizome dataset GeneRIF Biological Term Annotations

PHD finger protein 20.  (NCBI Entrez Gene Database, 51230)

Set type: biological term
Association: gene-biological term associations from literature-supported statements describing functions of genes
Measurement: association by literature curation

Genes (7):
AKT1, PHF20, PTPA, RELA, SLC2A13, TP53, TSPAN14
